# neuroligin family protein binding (GO:0097109)

Organism: Homo sapiens
Source: miEAA, GO Annotations indirect mature

microRNAs (85):
hsa-miR-4722-5p hsa-miR-375-3p hsa-miR-4768-3p hsa-miR-766-3p hsa-miR-510-5p hsa-miR-4695-5p hsa-miR-520a-5p hsa-miR-6807-5p hsa-miR-449b-3p hsa-miR-548h-3p hsa-miR-655-5p hsa-miR-485-5p hsa-miR-1282 hsa-miR-3165 hsa-miR-16-5p hsa-miR-3929 hsa-miR-376b-5p hsa-miR-3667-3p hsa-miR-548z hsa-miR-6512-3p hsa-miR-192-3p hsa-miR-4752 hsa-miR-196a-5p hsa-miR-505-5p hsa-miR-376c-5p
hsa-miR-4786-5p hsa-miR-548as-3p hsa-miR-6818-5p hsa-miR-512-5p hsa-miR-5707 hsa-miR-6499-3p hsa-miR-548d-3p hsa-miR-7703 hsa-miR-302a-5p hsa-miR-4252 hsa-miR-548ac hsa-miR-4795-5p hsa-miR-6808-5p hsa-miR-377-5p hsa-miR-498-5p hsa-miR-3940-3p hsa-miR-6893-5p hsa-miR-3613-3p hsa-miR-4320 hsa-miR-616-5p hsa-miR-4257 hsa-miR-4668-5p hsa-miR-8071 hsa-miR-374b-5p hsa-miR-3691-5p
hsa-miR-6880-5p hsa-miR-6867-5p hsa-miR-10a-5p hsa-miR-1537-5p hsa-miR-1304-5p hsa-miR-4478 hsa-miR-92a-3p hsa-miR-6516-5p hsa-miR-1227-3p hsa-miR-1910-3p hsa-miR-940 hsa-miR-3664-3p hsa-miR-7114-5p hsa-miR-8056 hsa-miR-6086 hsa-miR-665 hsa-miR-455-3p hsa-miR-6511a-5p hsa-miR-146a-5p hsa-miR-574-5p hsa-miR-508-5p hsa-miR-2467-3p hsa-miR-6884-5p hsa-miR-525-5p hsa-miR-4433a-3p
hsa-miR-548bb-3p hsa-miR-4649-3p hsa-miR-6849-3p hsa-miR-7160-5p hsa-miR-1827 hsa-miR-5690 hsa-miR-1915-5p hsa-miR-6720-5p hsa-miR-5189-3p hsa-miR-4793-3p
